Set: TG(20:3n6/24:1(15Z)/18:4(6Z,9Z,12Z,15Z))
Species: Homo sapiens
Database: Harmonizome dataset HMDB Metabolites of Enzymes
Link: http://www.hmdb.ca/metabolites/HMDB53827
Set type: metabolite
Association: protein-metabolite associations by manual literature curation
Measurement: association by literature curation

Genes (34):
- MTTP (microsomal triglyceride transfer protein)
- APOB (apolipoprotein B)
- LIPC (lipase C, hepatic type)
- SLC27A1 (solute carrier family 27 member 1)
- LPL (lipoprotein lipase)
- PLB1 (phospholipase B1)
- MOGAT1 (monoacylglycerol O-acyltransferase 1)
- PNLIPRP1 (pancreatic lipase related protein 1)
- MGLL (monoglyceride lipase)
- APOA1 (apolipoprotein A1)
- MOGAT3 (monoacylglycerol O-acyltransferase 3)
- CETP (cholesteryl ester transfer protein)
- PNPLA3 (patatin like domain 3, 1-acylglycerol-3-phosphate O-acyltransferase)
- LIPA (lipase A, lysosomal acid type)
- CD36 (CD36 molecule (CD36 blood group))
- DGAT1 (diacylglycerol O-acyltransferase 1)
- LIPG (lipase G, endothelial type)
- MOGAT2 (monoacylglycerol O-acyltransferase 2)
- CPT2 (carnitine palmitoyltransferase 2)
- APOC3 (apolipoprotein C3)
- LIPF (lipase F, gastric type)
- CEL (carboxyl ester lipase)
- CES1 (carboxylesterase 1)
- CPT1A (carnitine palmitoyltransferase 1A)
- P4HB (prolyl 4-hydroxylase subunit beta)
- PNLIPRP2 (pancreatic lipase related protein 2 (gene/pseudogene))
- PNLIP (pancreatic lipase)
- DGAT2 (diacylglycerol O-acyltransferase 2)
- APOA4 (apolipoprotein A4)
- APOA5 (apolipoprotein A5)
- CPT1B (carnitine palmitoyltransferase 1B)
- LIPE (lipase E, hormone sensitive type)
- PNPLA4 (patatin like domain 4, phospholipase and triacylglycerol lipase)
- APOE (apolipoprotein E)
